regulation of centriole-centriole cohesion (GO:0030997)
Caenorhabditis elegans, WormEnrichr library Coexpression Predicted GO Biological Process 2018

Set type: genes predicted for the term from their co-expression with genes already linked to it

Genes (189):
tdpt-1, tbcd-1, xpc-1, spd-5, mex-1, ooc-3, zipt-7.1, cas-2, cpar-1, ced-3, scc-1, gld-3, fbf-2, abi-1, cpg-2, sun-1, acly-2, samp-1, gly-14, ran-3, exo-3, uba-2, rpn-2, asb-1, spd-1,
inx-14, cep-1, rcor-1, let-99, mut-14, hpo-9, tpp-2, hop-1, cec-10, K12D12.5, chin-1, chl-1, rpt-1, cyb-2.2, hrde-1, coh-4, pold-1, egg-5, acl-3, daz-1, cdc-25.1, T09F3.2, aptf-3, polh-1, inx-22,
glp-1, puf-6, wee-1.3, uba-1, klp-19, sep-1, C17G10.1, par-3, oma-2, gfat-1, ppw-1, such-1, daf-18, Y57A10A.31, czw-1, gpd-4, ints-2, ari-1.4, marc-3, dna-2, atx-3, wago-4, F44E7.4, rpn-5, F52B5.2,
orc-1, sart-3, mrp-4, efa-6, klp-18, ZK973.1, ife-3, rad-51, pgap-1, rga-3, gpd-1, cpg-1, cyp-31A3, nmy-2, zyg-9, msh-5, F52C6.3, gfat-2, T24C4.5, mei-2, cdc-48.1, glh-2, cyp-31A2, swah-1, xpb-1,
rnp-8, rme-2, T05H10.1, rpn-1, hmg-12, mrp-7, ima-2, prde-1, mex-5, F26F2.7, cyb-2.1, puf-5, eif-2A, rrf-3, msh-6, hcp-4, puf-3, vha-7, cdc-48.2, elli-1, immt-2, cpb-3, ect-2, zyg-11, egg-4,
ego-1, cpb-1, hcp-2, mut-7, fem-3, htp-3, npp-14, sdha-2, pgm-3, hcp-1, htp-1, msh-2, top-3A, sqv-5, coh-3, dhhc-6, tdc-1, nos-1, K04C1.5, clk-2, zif-1, pie-1, usip-1, plk-2, wrn-1,
rec-8, rod-1, xpf-1, hxk-1, cye-1, kca-1, cin-4, ani-2, him-3, mre-11, sqv-1, gla-3, fem-2, asfl-1, ufd-3, rde-3, srdf-3, cgh-1, tbc-2, tat-3, him-6, polq-1, nse-1, hat-1, csr-1,
zwl-1, dro-1, prg-1, rpl-11.1, aka-1, puf-8, apx-1, npp-9, gld-1, C36A4.4, snpc-1.2, ntl-2.2, rtel-1, ima-1
